microRNA set: cellular response to hypoxia
Species: Homo sapiens
Database: miEAA, miRPathDB GO Biological process mature

microRNAs (59):
hsa-let-7f-2-3p hsa-miR-100-5p hsa-miR-101-3p hsa-miR-106b-5p hsa-miR-125a-5p hsa-miR-126-3p hsa-miR-130a-3p hsa-miR-132-3p hsa-miR-135a-5p hsa-miR-138-5p hsa-miR-141-3p hsa-miR-146a-5p hsa-miR-155-5p hsa-miR-181a-5p hsa-miR-181b-5p hsa-miR-182-5p hsa-miR-183-5p hsa-miR-184 hsa-miR-185-5p hsa-miR-186-5p hsa-miR-18a-5p hsa-miR-196b-5p hsa-miR-199a-5p hsa-miR-200a-3p hsa-miR-200b-3p
hsa-miR-200c-3p hsa-miR-200c-5p hsa-miR-205-5p hsa-miR-206 hsa-miR-21-5p hsa-miR-210-3p hsa-miR-212-3p hsa-miR-22-3p hsa-miR-221-3p hsa-miR-223-3p hsa-miR-23b-3p hsa-miR-26a-5p hsa-miR-27a-3p hsa-miR-29a-3p hsa-miR-29b-3p hsa-miR-29c-3p hsa-miR-324-5p hsa-miR-331-3p hsa-miR-33b-5p hsa-miR-34a-3p hsa-miR-34a-5p hsa-miR-378a-3p hsa-miR-422a hsa-miR-429 hsa-miR-4433b-3p
hsa-miR-451a hsa-miR-494-3p hsa-miR-518c-3p hsa-miR-543 hsa-miR-625-3p hsa-miR-891a-5p hsa-miR-9-5p hsa-miR-92a-1-5p hsa-miR-92a-3p
